positive regulation of endocytosis
Xenopus tropicalis, Gene Ontology annotations

Any process that activates or increases the frequency, rate or extent of endocytosis.

Identifier: GO:0045807
Synonyms: up regulation of endocytosis; up-regulation of endocytosis; upregulation of endocytosis
Parent terms: is a regulation of endocytosis; is a positive regulation of transport; is a positive regulation of cellular component organization
Regulates: positively regulates endocytosis
Child terms with annotated genes: positive regulation of receptor-mediated endocytosis (3)
Aspect: biological process
Evidence codes: IBA biological aspect of ancestor

Genes annotated directly (2):
- flot1 (flotillin 1): involved in, IBA
- dab2 (Dab, mitogen-responsive phosphoprotein, homolog 2): involved in, IBA

Further genes annotated to more specific terms (3):
- bicd1 (BICD cargo adaptor 1)
- fmr1 (fragile X messenger ribonucleoprotein 1)
- pick1 (protein interacting with PRKCA 1)
